# (3R)-3-hydroxyacyl-CoA dehydrogenase (NAD+) activity

Organism: Homo sapiens
Source: Gene Ontology annotations
Aspect: molecular function
Evidence codes: IBA biological aspect of ancestor; IDA direct assay; IEA electronic annotation; IMP mutant phenotype

Catalysis of the reaction: a (3R)-3-hydroxyacyl-CoA + NAD+ = a 3-oxoacyl-CoA + NADH + H+.

Genes annotated directly (2):
- HSD17B4 (hydroxysteroid 17-beta dehydrogenase 4): enables, IDA PMID:10706581; IDA PMID:15060085; IDA PMID:9089413; IDA (occurs in liver) PMID:9089413; 4 more
- HSD17B8 (hydroxysteroid 17-beta dehydrogenase 8): enables, IDA (has input (R)-3-hydroxyacyl-CoA(4-); has output 3-oxoacyl-CoA(4-)) PMID:19571038; IMP PMID:25203508; IEA

Identifier: GO:0106386
Synonyms: (3R)-hydroxyacyl-CoA dehydrogenase (NAD) activity; (3R)-hydroxyacyl-CoA dehydrogenase (NAD+) activity
Parent terms: is a oxidoreductase activity, acting on the CH-OH group of donors, NAD or NADP as acceptor
